Relations of Homo sapiens PHIP in curated interaction databases, through Pathway Commons

PHIP interacts with ACAD11 (BioGRID) [PMID 31753913]; AGO2 (BioGRID) [PMID 31753913]; AGO3 (BioGRID) [PMID 31753913]; AKAP8L (BioGRID) [PMID 31753913]; ANKHD1 (BioGRID) [PMID 31753913]; ANKRD17 (BioGRID) [PMID 31753913]; ANLN (BioGRID) [PMID 31586073]; ASS1 (BioGRID) [PMID 31753913]; BCAR1 (BioGRID) [PMID 33001583]; BCKDHA (BioGRID) [PMID 31753913]; BCL11B (BioGRID) [PMID 31753913]; BCOR (BioGRID) [PMID 31753913]; BIRC3 (BioGRID) [PMID 30948266]; BRD2 (BioGRID) [PMID 30554943]; BRD3 (BioGRID) [PMID 30554943]; BRD4 (BioGRID) [PMID 30554943]; BRWD3 (BioGRID) [PMID 31753913]; BUB3 (BioGRID) [PMID 31911655, 34171797]; CBX1 (IntAct/BioGRID) [PMID 26496610]; CBX3 (BioGRID) [PMID 34079125]; CECR2 (BioGRID) [PMID 31753913]; CENPA (BioGRID) [PMID 15009096, 34079125]; CEP170 (BioGRID) [PMID 31753913]; CHCHD1 (BioGRID) [PMID 32877691]; CHD1 (BioGRID) [PMID 29089422].
PHIP interacts with CHD4 (BioGRID) [PMID 29089422]; CHD5 (BioGRID) [PMID 29089422]; CHMP4C (BioGRID) [PMID 31586073]; CIT (BioGRID) [PMID 31586073]; CIZ1 (BioGRID) [PMID 31753913]; CLU (BioGRID) [PMID 31753913]; CNTROB (IntAct/BioGRID) [PMID 26638075]; COPS2 (BioGRID) [PMID 29089422]; COPS3 (BioGRID) [PMID 29089422]; COPS4 (BioGRID) [PMID 29089422]; COPS5 (BioGRID) [PMID 29089422]; COPS6 (BioGRID) [PMID 29089422]; COPS7A (BioGRID) [PMID 29089422]; COPS7B (BioGRID) [PMID 29089422]; COPS8 (BioGRID) [PMID 29089422]; COPS9 (BioGRID) [PMID 29089422]; COQ8A (BioGRID) [PMID 31753913]; CPEB4 (BioGRID) [PMID 31753913]; CUL3 (BioGRID) [PMID 25011449]; CUL4A (IntAct/BioGRID) [PMID 16949367, 16964240, 19295130, 21145461, 29089422, 30018425 and 5 more]; CUL4B (IntAct/BioGRID) [PMID 16949367, 21145461, 26496610, 29089422, 30018425, 31911655 and 2 more]; CUL7 (BioGRID) [PMID 24711643]; DBT (BioGRID) [PMID 31753913]; DCAF6 (BioGRID) [PMID 36688959]; DCPS (BioGRID) [PMID 29478914].
PHIP interacts with DCUN1D1 (IntAct/BioGRID) [PMID 21145461]; DDB1 (BioGRID) [PMID 16949367, 16964240, 26344197, 29089422, 30018425, 31911655 and 4 more]; DIAPH1 (BioGRID) [PMID 31753913]; EGR1 (IntAct/BioGRID) [PMID 26496610]; EIF3E (IntAct/BioGRID) [PMID 26496610]; EIF4ENIF1 (BioGRID) [PMID 31753913]; EZH2 (BioGRID) [PMID 27634302]; FAM120A (BioGRID) [PMID 31753913]; FAM120C (BioGRID) [PMID 31753913]; FBL (BioGRID) [PMID 34079125]; FECH (BioGRID) [PMID 31753913]; FOXP1 (BioGRID) [PMID 31753913]; FOXP2 (BioGRID) [PMID 31753913]; FOXP4 (BioGRID) [PMID 31753913]; GARRE1 (BioGRID) [PMID 31753913]; GCDH (BioGRID) [PMID 31753913]; GLI3 (BioGRID) [PMID 31753913]; GPS1 (BioGRID) [PMID 29089422]; GSE1 (BioGRID) [PMID 31753913]; H2AC20 (BioGRID) [PMID 29089422]; H2AZ1 (BioGRID) [PMID 29089422]; H2BC10 (BioGRID) [PMID 34079125]; H2BC21 (BioGRID) [PMID 29089422, 35271311]; H2BC4 (BioGRID) [PMID 34079125]; H2BC6 (BioGRID) [PMID 34079125].
PHIP interacts with H2BC7 (BioGRID) [PMID 34079125]; H2BC8 (BioGRID) [PMID 34079125]; H3-3A (BioGRID) [PMID 29089422, 36089195]; H3-3B (BioGRID) [PMID 29089422, 36089195]; H3C1 (IntAct/BioGRID) [PMID 25281560, 31911655, 34079125, 36089195]; H3C10 (IntAct/BioGRID) [PMID 25281560, 31911655, 34079125, 36089195]; H3C11 (IntAct/BioGRID) [PMID 25281560, 31911655, 34079125, 36089195]; H3C12 (IntAct/BioGRID) [PMID 25281560, 31911655, 34079125, 36089195]; H3C13 (BioGRID) [PMID 29089422]; H3C14 (BioGRID) [PMID 29089422]; H3C15 (BioGRID) [PMID 29089422]; H3C2 (IntAct/BioGRID) [PMID 25281560, 31911655, 34079125, 36089195]; H3C3 (IntAct/BioGRID) [PMID 25281560, 31911655, 34079125, 36089195]; H3C4 (IntAct/BioGRID) [PMID 25281560, 31911655, 34079125, 36089195]; H3C6 (IntAct/BioGRID) [PMID 25281560, 31911655, 34079125, 36089195]; H3C7 (IntAct/BioGRID) [PMID 25281560, 31911655, 34079125, 36089195]; H3C8 (IntAct/BioGRID) [PMID 25281560, 31911655, 34079125, 36089195]; H4C1 (BioGRID) [PMID 29089422]; H4C11 (BioGRID) [PMID 29089422]; H4C12 (BioGRID) [PMID 29089422]; H4C13 (BioGRID) [PMID 29089422]; H4C14 (BioGRID) [PMID 29089422]; H4C15 (BioGRID) [PMID 29089422]; H4C16 (BioGRID) [PMID 29089422]; H4C2 (BioGRID) [PMID 29089422].
PHIP interacts with H4C3 (BioGRID) [PMID 29089422]; H4C4 (BioGRID) [PMID 29089422]; H4C5 (BioGRID) [PMID 29089422]; H4C6 (BioGRID) [PMID 29089422]; H4C8 (BioGRID) [PMID 29089422]; H4C9 (BioGRID) [PMID 29089422]; HBP1 (BioGRID) [PMID 29911972]; HDAC11 (IntAct/BioGRID) [PMID 23752268]; HDAC6 (BioGRID) [PMID 31753913]; HELZ (BioGRID) [PMID 31753913]; HMGA1 (BioGRID) [PMID 35271311]; HMGN5 (BioGRID) [PMID 35271311]; HNRNPCL2 (IntAct/BioGRID) [PMID 30021884]; HNRNPK (BioGRID) [PMID 31911655]; HSPA5 (IntAct/BioGRID) [PMID 30021884]; IFI16 (IntAct/BioGRID) [PMID 25665578, 25693804]; IGF2BP2 (BioGRID) [PMID 31753913]; INTS6 (BioGRID) [PMID 31753913]; IRAK1 (BioGRID) [PMID 31753913]; KIF14 (BioGRID) [PMID 31586073]; KIF23 (BioGRID) [PMID 31586073]; LARP4B (BioGRID) [PMID 31753913]; LMNA (IntAct/BioGRID) [PMID 30021884]; LYN (BioGRID) [PMID 34079125]; MCM3AP (BioGRID) [PMID 31753913].
PHIP interacts with MECOM (BioGRID) [PMID 31753913]; MKRN1 (BioGRID) [PMID 32460013]; MPHOSPH8 (IntAct/BioGRID) [PMID 26496610]; MYC (BioGRID) [PMID 29467282]; MYEF2 (BioGRID) [PMID 31753913]; NCK1 (BioGRID) [PMID 35271311]; NCOR2 (BioGRID) [PMID 31753913]; NECAP1 (BioGRID) [PMID 35271311]; NEDD8 (BioGRID) [PMID 29089422]; NKRF (BioGRID) [PMID 31753913]; NOLC1 (BioGRID) [PMID 29089422]; NR2C2 (BioGRID) [PMID 30463901]; NR4A1 (IntAct) [PMID 20195357]; NUCKS1 (BioGRID) [PMID 35271311]; NUMA1 (BioGRID) [PMID 31911655, 35271311]; NUP43 (BioGRID) [PMID 37689310]; NUP50 (BioGRID) [PMID 34079125]; OBSL1 (BioGRID) [PMID 24711643]; OPA1 (BioGRID) [PMID 31753913]; ORC1 (IntAct/BioGRID) [PMID 26496610]; PARP1 (BioGRID) [PMID 34079125]; PAX5 (BioGRID) [PMID 31753913]; PBRM1 (BioGRID) [PMID 29089422]; PCCB (BioGRID) [PMID 37689310]; PHF6 (BioGRID) [PMID 29089422].
PHIP interacts with PKP2 (BioGRID) [PMID 31753913]; PLEKHA4 (BioGRID) [PMID 31091453]; PML (BioGRID) [PMID 31753913]; POLR1G (BioGRID) [PMID 34079125]; PRC1 (BioGRID) [PMID 31586073]; PRDM16 (BioGRID) [PMID 31753913]; PYHIN1 (IntAct/BioGRID) [PMID 25665578]; RCOR1 (BioGRID) [PMID 31753913]; RCOR3 (BioGRID) [PMID 31753913]; RERE (BioGRID) [PMID 31753913]; RHOBTB1 (BioGRID) [PMID 31871319]; RHOBTB2 (BioGRID) [PMID 31871319]; RICTOR (BioGRID) [PMID 31753913]; RNF2 (BioGRID) [PMID 24457600]; RPA2 (BioGRID) [PMID 33503431]; RPL10 (IntAct/BioGRID) [PMID 26496610]; RPS6 (BioGRID) [PMID 34079125]; RSF1 (BioGRID) [PMID 29089422]; SATB2 (BioGRID) [PMID 31911655]; SIRT7 (BioGRID) [PMID 22586326]; SLFN11 (BioGRID) [PMID 31753913]; SMARCA4 (BioGRID) [PMID 29089422]; SMARCA5 (BioGRID) [PMID 29089422]; SMG7 (BioGRID) [PMID 31753913]; SNCA (BioGRID) [PMID 36634849].
PHIP interacts with SNRPD1 (BioGRID) [PMID 31911655]; SOWAHA (BioGRID) [PMID 31753913]; SOWAHC (BioGRID) [PMID 31753913]; SPICE1 (IntAct/BioGRID) [PMID 26638075]; SPTBN1 (BioGRID) [PMID 29089422]; SRRM2 (BioGRID) [PMID 37689310]; SSRP1 (BioGRID) [PMID 29089422, 35271311]; STAU1 (BioGRID) [PMID 30948266]; STMN4 (IntAct/BioGRID) [PMID 16169070]; SUPT16H (BioGRID) [PMID 29089422, 35320725]; TAF1 (BioGRID) [PMID 31753913]; TAF2 (BioGRID) [PMID 31753913]; TAF3 (BioGRID) [PMID 31753913]; TAF4 (BioGRID) [PMID 31753913]; TAF5 (BioGRID) [PMID 31753913]; TAF6 (BioGRID) [PMID 31753913]; TBK1 (BioGRID) [PMID 31753913]; TCF12 (BioGRID) [PMID 31753913]; TMPO (IntAct/BioGRID) [PMID 26496610]; TNRC6A (BioGRID) [PMID 31753913]; TNRC6B (BioGRID) [PMID 31753913]; TPR (IntAct/BioGRID) [PMID 30021884]; TRIM66 (BioGRID) [PMID 31753913]; TRIM67 (BioGRID) [PMID 36215168]; TRPS1 (BioGRID) [PMID 31753913].
PHIP interacts with TUBB3 (BioGRID) [PMID 16169070]; TUBB4A (IntAct) [PMID 16169070]; TUT4 (BioGRID) [PMID 31753913]; UBXN7 (BioGRID) [PMID 26389662, 29089422, 37689310]; USP7 (BioGRID) [PMID 29089422]; VCL (BioGRID) [PMID 32273388]; VHL (IntAct) [PMID 32814053]; VIRMA (BioGRID) [PMID 29507755]; VRK1 (BioGRID) [PMID 35271311]; WDR76 (BioGRID) [PMID 31353912]; WDR77 (BioGRID) [PMID 31911655]; XRCC5 (BioGRID) [PMID 29089422, 31911655]; XRN1 (BioGRID) [PMID 31753913]; ZBTB2 (BioGRID) [PMID 33301849]; ZFHX3 (BioGRID) [PMID 31753913]; ZFHX4 (BioGRID) [PMID 31753913]; ZIC2 (BioGRID) [PMID 31753913]; ZNF281 (BioGRID) [PMID 31753913]; ZNF330 (BioGRID) [PMID 34079125]; ZNF536 (BioGRID) [PMID 31753913]; ZNF608 (BioGRID) [PMID 31753913]; ZNF609 (BioGRID) [PMID 31753913].
PHIP is in a complex with CUL4A (IntAct) [PMID 14681455, 16949367, 30018425, 33503431]; CUL4B (IntAct) [PMID 14681455, 16949367, 30018425, 33503431]; DDB1 (IntAct) [PMID 14681455, 16949367, 30018425, 33503431]; RBX1 (IntAct) [PMID 14681455, 16949367, 30018425, 33503431].